Set: chemopreventive
Species: Homo sapiens
Database: Harmonizome dataset GeneRIF Biological Term Annotations
Set type: biological term
Association: gene-biological term associations from literature-supported statements describing functions of genes
Measurement: association by literature curation

Genes (38):
AR CD274 CDH1 CDKN1A CES1 COMMD5 EGFR ESR2 F2RL3 FTH1 GSTP1 HIF1A HOXA5 JAK1 KRAS LOX MAP3K3 MAPK1 NFE2L2 NFKB1 NQO1 POU5F1 PPARG PSMD10 PTGS2
RAC1 RARB RPS6KA3 SAT1 SDC1 SNAI1 SP1 STAT3 TERT TNFSF10 TP53 UGT2B15 VEGFA
